Gene set: Pontocerebellar hypoplasia type 5
Species: Homo sapiens
Database: Enrichr library Rare Diseases AutoRIF Gene Lists
Set type: genes associated with a disease
Resource: https://amp.pharm.mssm.edu/geneshot/

Genes (22):
- TSEN54 (tRNA splicing endonuclease subunit 54)
- SLC25A46 (solute carrier family 25 member 46)
- ATAD3B (ATPase family AAA domain containing 3B)
- EXOSC3 (exosome component 3)
- ATAD3A (ATPase family AAA domain containing 3A)
- RARS2 (arginyl-tRNA synthetase 2, mitochondrial)
- MFN2 (mitofusin 2)
- TMEM67 (transmembrane protein 67)
- CLP1 (cleavage factor polyribonucleotide kinase subunit 1)
- ITPR1 (inositol 1,4,5-trisphosphate receptor type 1)
- CEP290 (centrosomal protein 290)
- EXOSC8 (exosome component 8)
- SMN1 (survival of motor neuron 1, telomeric)
- VRK1 (VRK serine/threonine kinase 1)
- MARCHF5 (membrane associated ring-CH-type finger 5)
- RPGRIP1L (RPGRIP1 like)
- SEPSECS (Sep (O-phosphoserine) tRNA:Sec (selenocysteine) tRNA synthase)
- AMPD2 (adenosine monophosphate deaminase 2)
- EXOSC2 (exosome component 2)
- MFN1 (mitofusin 1)
- TPO (thyroid peroxidase)
- AHI1 (Abelson helper integration site 1)
